Organism: Xenopus laevis
Source: Gene Ontology annotations
Aspect: molecular function
Evidence codes: IEA electronic annotation

Genes annotated directly: enables, IEA (5):
dus1l.L, dus1l.S, dus2.L, dus3l.L, dus4l.L

GO term: tRNA dihydrouridine synthase activity
Catalysis of the reaction: a 5,6-dihydrouridine in tRNA + NAD(P)+ = a uridine in tRNA + H+ + NAD(P)H.
Identifier: GO:0017150
Parent terms: is a RNA dihydrouridine synthase activity; is a catalytic activity, acting on a tRNA
Child terms with annotated genes: tRNA-dihydrouridine47 synthase activity (1); tRNA-dihydrouridine20a synthase activity (1)
